# SM(d16:1/24:1(15Z))

Organism: Homo sapiens
Source: Harmonizome dataset HMDB Metabolites of Enzymes
Set type: metabolite
Association: protein-metabolite associations by manual literature curation
Measurement: association by literature curation

Genes (48):
B3GALT5, B3GAT1, B3GNT5, CD1A, CD1B, CD1C, CD1D, CD1E, CPTP, ENPP7, GBA2, GBGT1, GLTP, GLTPD2, GM2A, GPAA1, LBP, NPC2, PIGA, PIGB, PIGC, PIGF, PIGG, PIGH, PIGK,
PIGL, PIGM, PIGN, PIGO, PIGP, PIGQ, PIGS, PIGT, PIGU, PIGV, PIGW, PIGX, PIGY, PIGZ, PLCD3, PLEKHA8, PLEKHA8P1, PSAP, SAMD8, SMPD1, SMPD2, SMPD3, SMPD4

Link: http://www.hmdb.ca/metabolites/HMDB11694
